GO term: nucleoside diphosphate phosphatase activity
Species: Sus scrofa
Database: Gene Ontology annotations
Description: Catalysis of the reaction: a nucleoside diphosphate + H2O = a nucleoside monophosphate + phosphate.
Identifier: GO:0017110
Synonyms: nucleoside diphosphatase activity; nucleoside-diphosphatase activity
Parent terms: is a pyrophosphatase activity
Child terms with annotated genes: GDP phosphatase activity (9); CDP phosphatase activity (2); ADP phosphatase activity (3); 8-oxo-dGDP phosphatase activity (2); 8-oxo-GDP phosphatase activity (1); 8-hydroxy-dADP phosphatase activity (1); UDP phosphatase activity (8); IDP phosphatase activity (3)
Aspect: molecular function
Evidence codes: IDA direct assay; IEA electronic annotation; ISS sequence or structural similarity

Genes annotated directly (1):
- ENTPD1 (ectonucleoside triphosphate diphosphohydrolase 1): enables, IDA PMID:10866813; IDA PMID:8996251; IEA; ISS

Genes annotated directly: enables, IEA (9):
- NUDT5 (nudix hydrolase 5)
- ENTPD2 (ectonucleoside triphosphate diphosphohydrolase 2)
- ENTPD6 (ectonucleoside triphosphate diphosphohydrolase 6)
- ENTPD3 (ectonucleoside triphosphate diphosphohydrolase 3)
- ENTPD5 (ectonucleoside triphosphate diphosphohydrolase 5)
- ENTPD4 (ectonucleoside triphosphate diphosphohydrolase 4)
- NUDT16 (nudix hydrolase 16)
- CANT1 (calcium activated nucleotidase 1)
- NUDT18 (nudix hydrolase 18)

Further genes annotated to more specific terms (5):
ENTPD8, NUDT15, ENTPD7, SLC25A42, GBP1
